Organism: Rattus norvegicus
Source: Rat Genome Database disease ontology annotations
Evidence codes: ISO sequence orthology

Genes annotated directly (1):
- Ercc6 (ERCC excision repair 6, chromatin remodeling factor): ISO from OMIM; ISO from ClinVar PMID:10447254

Disease: age related macular degeneration 5
An age related macular degeneration onferred by heterozygous mutation in the ERCC6 gene on chromosome 10q11.
Identifier: DOID:0110028
Synonyms: ARMD5
Parent terms: is a age related macular degeneration
